Organism: Saccharomyces cerevisiae S288C
Source: Saccharomyces Genome Database phenotype annotations (part 2 of 7)

Genes whose perturbation gives this phenotype, continued:
- TDH3: null, homozygous diploid, systematic mutation set, pooled mutants subject to three cycles of growth to post-dia, 2-fold or greater decreased survival after the treatment PMID:20963216
- PET54: null, homozygous diploid, systematic mutation set, pooled mutants subject to three cycles of growth to post-dia, 2-fold or greater decreased survival after the treatment PMID:20963216; null, systematic mutation set, less than 10% viability after dehydration stress PMID:22181064
- COX23: null, homozygous diploid, systematic mutation set, pooled mutants subject to three cycles of growth to post-dia, 2-fold or greater decreased survival after the treatment PMID:20963216
- MUD2: null, homozygous diploid, systematic mutation set, pooled mutants subject to three cycles of growth to post-dia, 2-fold or greater decreased survival after the treatment PMID:20963216
- COQ9: null, homozygous diploid, systematic mutation set, pooled mutants subject to three cycles of growth to post-dia, 2-fold or greater decreased survival after the treatment PMID:20963216
- COX17: null, homozygous diploid, systematic mutation set, pooled mutants subject to three cycles of growth to post-dia, 2-fold or greater decreased survival after the treatment PMID:20963216
- MRPL11: null, homozygous diploid, systematic mutation set, pooled mutants subject to three cycles of growth to post-dia, 2-fold or greater decreased survival after the treatment PMID:20963216
- YBR174C: null, homozygous diploid, systematic mutation set, pooled mutants subject to three cycles of growth to post-dia, 2-fold or greater decreased survival after the treatment PMID:20963216
- VPS36: null, homozygous diploid, systematic mutation set, pooled mutants subject to three cycles of growth to post-dia, 2-fold or greater decreased survival after the treatment PMID:20963216
- VIP1: null, homozygous diploid, systematic mutation set, pooled mutants subject to three cycles of growth to post-dia, 2-fold or greater decreased survival after the treatment PMID:20963216
- CDC50 (aminophospholipid translocase regulatory protein CDC50): null, homozygous diploid, systematic mutation set, pooled mutants subject to three cycles of growth to post-dia, 2-fold or greater decreased survival after the treatment PMID:20963216; null, systematic mutation set, less than 10% viability after dehydration stress PMID:22181064
- PFK2: null, homozygous diploid, systematic mutation set, mutant displays greatly reduced growth in rich medium after exposure to air-drying stress for one da PMID:18224659
- BUB1: null, homozygous diploid, systematic mutation set, mutant displays greatly reduced growth in rich medium after exposure to air-drying stress for one da PMID:18224659
- IST2: null, classical genetics, stationary | dehydration-rehydration, viability reduced from 36% to 8.6% after stationary phase cells are dehydrated, reducing water conte PMID:33844120
- MTC7: null, homozygous diploid, systematic mutation set, mutant displays greatly reduced growth in rich medium after exposure to air-drying stress for one da PMID:18224659
- MOG1: null, homozygous diploid, systematic mutation set, mutant displays greatly reduced growth in rich medium after exposure to air-drying stress for one da PMID:18224659
- AIM29: null, homozygous diploid, systematic mutation set, pooled mutants subject to three cycles of growth to post-dia, 2-fold or greater decreased survival after the treatment PMID:20963216
- RVS167: null, homozygous diploid, systematic mutation set, mutant displays greatly reduced growth in rich medium after exposure to air-drying stress for one da PMID:18224659
- COX18: null, homozygous diploid, systematic mutation set, mutant displays greatly reduced growth in rich medium after exposure to air-drying stress for one da PMID:18224659; null, homozygous diploid, systematic mutation set, pooled mutants subject to three cycles of growth to post-dia, 2-fold or greater decreased survival after the treatment PMID:20963216
- GRX5: null, systematic mutation set, less than 10% viability after dehydration stress PMID:22181064
- PHO80 (Pho80p): null, homozygous diploid, systematic mutation set, pooled mutants subject to three cycles of growth to post-dia, 2-fold or greater decreased survival after the treatment PMID:20963216
- YMR245W: null, homozygous diploid, systematic mutation set, pooled mutants subject to three cycles of growth to post-dia, 2-fold or greater decreased survival after the treatment PMID:20963216
- RPS30B: null, homozygous diploid, systematic mutation set, pooled mutants subject to three cycles of growth to post-dia, 2-fold or greater decreased survival after the treatment PMID:20963216
- SPT20 (Spt20p): null, homozygous diploid, systematic mutation set, mutant displays greatly reduced growth in rich medium after exposure to air-drying stress for one da PMID:18224659
- MCH5 (riboflavin transporter): null, systematic mutation set, less than 10% viability after dehydration stress PMID:22181064
- SHE4: null, homozygous diploid, systematic mutation set, mutant displays greatly reduced growth in rich medium after exposure to air-drying stress for one da PMID:18224659
- AFT2: null, homozygous diploid, systematic mutation set, pooled mutants subject to three cycles of growth to post-dia, 2-fold or greater decreased survival after the treatment PMID:20963216
- SRB2: null, homozygous diploid, systematic mutation set, mutant displays greatly reduced growth in rich medium after exposure to air-drying stress for one da PMID:18224659; null, homozygous diploid, systematic mutation set, pooled mutants subject to three cycles of growth to post-dia, 2-fold or greater decreased survival after the treatment PMID:20963216
- OXA1: null, homozygous diploid, systematic mutation set, pooled mutants subject to three cycles of growth to post-dia, 2-fold or greater decreased survival after the treatment PMID:20963216; null, systematic mutation set, less than 10% viability after dehydration stress PMID:22181064
- MIG1: null, classical genetics, mutants grown to post-diauxic phase and then subject to desi, severely affected with 10-34% survival after desiccation PMID:20963216
- MAL31: null, homozygous diploid, systematic mutation set, pooled mutants subject to three cycles of growth to post-dia, 2-fold or greater decreased survival after the treatment PMID:20963216
- MAK10: null, homozygous diploid, systematic mutation set, pooled mutants subject to three cycles of growth to post-dia, 2-fold or greater decreased survival after the treatment PMID:20963216
- GET1: null, homozygous diploid, systematic mutation set, pooled mutants subject to three cycles of growth to post-dia, 2-fold or greater decreased survival after the treatment PMID:20963216
- LTV1: null, homozygous diploid, systematic mutation set, mutant displays greatly reduced growth in rich medium after exposure to air-drying stress for one da PMID:18224659
- HPC2: null, homozygous diploid, systematic mutation set, pooled mutants subject to three cycles of growth to post-dia, 2-fold or greater decreased survival after the treatment PMID:20963216
- PET8: null, homozygous diploid, systematic mutation set, pooled mutants subject to three cycles of growth to post-dia, 2-fold or greater decreased survival after the treatment PMID:20963216; null, systematic mutation set, less than 10% viability after dehydration stress PMID:22181064
- VPS75: null, homozygous diploid, systematic mutation set, mutant displays greatly reduced growth in rich medium after exposure to air-drying stress for one da PMID:18224659
- YLR202C: null, homozygous diploid, systematic mutation set, pooled mutants subject to three cycles of growth to post-dia, 2-fold or greater decreased survival after the treatment PMID:20963216
- VPH2: null, homozygous diploid, systematic mutation set, mutant displays greatly reduced growth in rich medium after exposure to air-drying stress for one da PMID:18224659
- CTR1 (high-affinity Cu transporter CTR1): null, homozygous diploid, systematic mutation set, mutant displays greatly reduced growth in rich medium after exposure to air-drying stress for one da PMID:18224659
- MSL1: null, homozygous diploid, systematic mutation set, pooled mutants subject to three cycles of growth to post-dia, 2-fold or greater decreased survival after the treatment PMID:20963216
- UTH1: null, homozygous diploid, systematic mutation set, pooled mutants subject to three cycles of growth to post-dia, 2-fold or greater decreased survival after the treatment PMID:20963216
- MRF1: null, homozygous diploid, systematic mutation set, mutant displays greatly reduced growth in rich medium after exposure to air-drying stress for one da PMID:18224659
- ILM1: null, homozygous diploid, systematic mutation set, mutant displays greatly reduced growth in rich medium after exposure to air-drying stress for one da PMID:18224659
- YNL170W: null, homozygous diploid, systematic mutation set, pooled mutants subject to three cycles of growth to post-dia, 2-fold or greater decreased survival after the treatment PMID:20963216
- RPS1A: null, systematic mutation set, less than 10% viability after dehydration stress PMID:22181064
- VPS21: null, homozygous diploid, systematic mutation set, pooled mutants subject to three cycles of growth to post-dia, 2-fold or greater decreased survival after the treatment PMID:20963216
- ISC1: null, homozygous diploid, systematic mutation set, pooled mutants subject to three cycles of growth to post-dia, 2-fold or greater decreased survival after the treatment PMID:20963216
- SOD2: null, classical genetics, mutants grown to post-diauxic phase and then subject to desi, moderately affected with 35-60% survival after desiccation PMID:20963216; null, classical genetics, cultures grown to saturation and then desiccated, reduction in viability; 5-fold PMID:21840858
- SDC1: null, homozygous diploid, systematic mutation set, pooled mutants subject to three cycles of growth to post-dia, 2-fold or greater decreased survival after the treatment PMID:20963216
- VPS8: null, homozygous diploid, systematic mutation set, pooled mutants subject to three cycles of growth to post-dia, 2-fold or greater decreased survival after the treatment PMID:20963216
- HCR1: null, homozygous diploid, systematic mutation set, pooled mutants subject to three cycles of growth to post-dia, 2-fold or greater decreased survival after the treatment PMID:20963216
- MRPL40: null, homozygous diploid, systematic mutation set, mutant displays greatly reduced growth in rich medium after exposure to air-drying stress for one da PMID:18224659; null, homozygous diploid, systematic mutation set, pooled mutants subject to three cycles of growth to post-dia, 2-fold or greater decreased survival after the treatment PMID:20963216
- IRA2: null, homozygous diploid, systematic mutation set, pooled mutants subject to three cycles of growth to post-dia, 2-fold or greater decreased survival after the treatment PMID:20963216
- ATG36: null, homozygous diploid, systematic mutation set, pooled mutants subject to three cycles of growth to post-dia, 2-fold or greater decreased survival after the treatment PMID:20963216
- DOM34: null, homozygous diploid, systematic mutation set, pooled mutants subject to three cycles of growth to post-dia, 2-fold or greater decreased survival after the treatment PMID:20963216
- TIF3: null, homozygous diploid, systematic mutation set, mutant displays greatly reduced growth in rich medium after exposure to air-drying stress for one da PMID:18224659
- SRN2: null, homozygous diploid, systematic mutation set, pooled mutants subject to three cycles of growth to post-dia, 2-fold or greater decreased survival after the treatment PMID:20963216
- SFC1: null, homozygous diploid, systematic mutation set, pooled mutants subject to three cycles of growth to post-dia, 2-fold or greater decreased survival after the treatment PMID:20963216
- YNL198C: null, homozygous diploid, systematic mutation set, pooled mutants subject to three cycles of growth to post-dia, 2-fold or greater decreased survival after the treatment PMID:20963216
- IRC15: null, homozygous diploid, systematic mutation set, pooled mutants subject to three cycles of growth to post-dia, 2-fold or greater decreased survival after the treatment PMID:20963216
- ISR1: null, homozygous diploid, systematic mutation set, pooled mutants subject to three cycles of growth to post-dia, 2-fold or greater decreased survival after the treatment PMID:20963216
- CSM1: null, homozygous diploid, systematic mutation set, pooled mutants subject to three cycles of growth to post-dia, 2-fold or greater decreased survival after the treatment PMID:20963216
- KRE6: null, homozygous diploid, systematic mutation set, mutant displays greatly reduced growth in rich medium after exposure to air-drying stress for one da PMID:18224659
- CHD1: null, homozygous diploid, systematic mutation set, pooled mutants subject to three cycles of growth to post-dia, 2-fold or greater decreased survival after the treatment PMID:20963216
- YAF9: null, homozygous diploid, systematic mutation set, mutant displays greatly reduced growth in rich medium after exposure to air-drying stress for one da PMID:18224659; null, homozygous diploid, systematic mutation set, pooled mutants subject to three cycles of growth to post-dia, 2-fold or greater decreased survival after the treatment PMID:20963216
- TPS1: null, homozygous diploid, systematic mutation set, mutant displays greatly reduced growth in rich medium after exposure to air-drying stress for one da PMID:18224659; null, classical genetics, mutant survival is comparable to wild type after short-term (2 days) desiccation but becomes much lo PMID:25456447
- RCY1: null, homozygous diploid, systematic mutation set, pooled mutants subject to three cycles of growth to post-dia, 2-fold or greater decreased survival after the treatment PMID:20963216
- PAA1: null, homozygous diploid, systematic mutation set, pooled mutants subject to three cycles of growth to post-dia, 2-fold or greater decreased survival after the treatment PMID:20963216
- SXM1: null, homozygous diploid, systematic mutation set, pooled mutants subject to three cycles of growth to post-dia, 2-fold or greater decreased survival after the treatment PMID:20963216
- COG8: null, homozygous diploid, systematic mutation set, pooled mutants subject to three cycles of growth to post-dia, 2-fold or greater decreased survival after the treatment PMID:20963216
- AVL9: null, homozygous diploid, systematic mutation set, pooled mutants subject to three cycles of growth to post-dia, 2-fold or greater decreased survival after the treatment PMID:20963216
- TRS85: null, homozygous diploid, systematic mutation set, pooled mutants subject to three cycles of growth to post-dia, 2-fold or greater decreased survival after the treatment PMID:20963216
- SFA1: null, homozygous diploid, systematic mutation set, mutant displays greatly reduced growth in rich medium after exposure to air-drying stress for one da PMID:18224659
- UBA3: null, homozygous diploid, systematic mutation set, pooled mutants subject to three cycles of growth to post-dia, 2-fold or greater decreased survival after the treatment PMID:20963216
- LEM3: null, homozygous diploid, systematic mutation set, pooled mutants subject to three cycles of growth to post-dia, 2-fold or greater decreased survival after the treatment PMID:20963216
- MPC3: null, systematic mutation set, less than 10% viability after dehydration stress PMID:22181064
- MRPL22: null, homozygous diploid, systematic mutation set, mutant displays greatly reduced growth in rich medium after exposure to air-drying stress for one da PMID:18224659; null, homozygous diploid, systematic mutation set, pooled mutants subject to three cycles of growth to post-dia, 2-fold or greater decreased survival after the treatment PMID:20963216
- WSS1: null, homozygous diploid, systematic mutation set, pooled mutants subject to three cycles of growth to post-dia, 2-fold or greater decreased survival after the treatment PMID:20963216
- SDH7: null, systematic mutation set, less than 10% viability after dehydration stress PMID:22181064
- YDL032W: null, homozygous diploid, systematic mutation set, pooled mutants subject to three cycles of growth to post-dia, 2-fold or greater decreased survival after the treatment PMID:20963216
- PET100: null, homozygous diploid, systematic mutation set, mutant displays greatly reduced growth in rich medium after exposure to air-drying stress for one da PMID:18224659
- SET5: null, homozygous diploid, systematic mutation set, pooled mutants subject to three cycles of growth to post-dia, 2-fold or greater decreased survival after the treatment PMID:20963216
- RPS27B: null, homozygous diploid, systematic mutation set, mutant displays greatly reduced growth in rich medium after exposure to air-drying stress for one da PMID:18224659; null, homozygous diploid, systematic mutation set, pooled mutants subject to three cycles of growth to post-dia, 2-fold or greater decreased survival after the treatment PMID:20963216
- MAM33 (Mam33p): null, homozygous diploid, systematic mutation set, pooled mutants subject to three cycles of growth to post-dia, 2-fold or greater decreased survival after the treatment PMID:20963216
- MRP20 (mitochondrial 54S ribosomal protein uL23m MRP20): null, homozygous diploid, systematic mutation set, mutant displays greatly reduced growth in rich medium after exposure to air-drying stress for one da PMID:18224659; null, systematic mutation set, less than 10% viability after dehydration stress PMID:22181064
- MRP51: null, homozygous diploid, systematic mutation set, mutant displays greatly reduced growth in rich medium after exposure to air-drying stress for one da PMID:18224659
- SRB8: null, homozygous diploid, systematic mutation set, pooled mutants subject to three cycles of growth to post-dia, 2-fold or greater decreased survival after the treatment PMID:20963216
- FKS1: null, homozygous diploid, systematic mutation set, mutant displays greatly reduced growth in rich medium after exposure to air-drying stress for one da PMID:18224659
- ARP6: null, homozygous diploid, systematic mutation set, pooled mutants subject to three cycles of growth to post-dia, 2-fold or greater decreased survival after the treatment PMID:20963216
- ULA1: null, homozygous diploid, systematic mutation set, pooled mutants subject to three cycles of growth to post-dia, 2-fold or greater decreased survival after the treatment PMID:20963216
- RPL4A: null, homozygous diploid, systematic mutation set, pooled mutants subject to three cycles of growth to post-dia, 2-fold or greater decreased survival after the treatment PMID:20963216
- ALG8: null, homozygous diploid, systematic mutation set, pooled mutants subject to three cycles of growth to post-dia, 2-fold or greater decreased survival after the treatment PMID:20963216
- VMA8 (H(+)-transporting V1 sector ATPase subunit D): null, homozygous diploid, systematic mutation set, mutant displays greatly reduced growth in rich medium after exposure to air-drying stress for one da PMID:18224659
- BIK1: null, homozygous diploid, systematic mutation set, mutant displays greatly reduced growth in rich medium after exposure to air-drying stress for one da PMID:18224659
- YBR134W: null, homozygous diploid, systematic mutation set, pooled mutants subject to three cycles of growth to post-dia, 2-fold or greater decreased survival after the treatment PMID:20963216
- YMR193C-A: null, homozygous diploid, systematic mutation set, pooled mutants subject to three cycles of growth to post-dia, 2-fold or greater decreased survival after the treatment PMID:20963216
- PHO81 (Pho81p): null, homozygous diploid, systematic mutation set, pooled mutants subject to three cycles of growth to post-dia, 2-fold or greater decreased survival after the treatment PMID:20963216
- RPS17A: null, homozygous diploid, systematic mutation set, mutant displays greatly reduced growth in rich medium after exposure to air-drying stress for one da PMID:18224659
- RPB4: null, systematic mutation set, less than 10% viability after dehydration stress PMID:22181064
- SQS1: null, homozygous diploid, systematic mutation set, pooled mutants subject to three cycles of growth to post-dia, 2-fold or greater decreased survival after the treatment PMID:20963216
- PET111: null, homozygous diploid, systematic mutation set, pooled mutants subject to three cycles of growth to post-dia, 2-fold or greater decreased survival after the treatment PMID:20963216
- ALG9: null, homozygous diploid, systematic mutation set, pooled mutants subject to three cycles of growth to post-dia, 2-fold or greater decreased survival after the treatment PMID:20963216
- MDM31 (Mdm31p): null, homozygous diploid, systematic mutation set, mutant displays greatly reduced growth in rich medium after exposure to air-drying stress for one da PMID:18224659
- CCW12: null, homozygous diploid, systematic mutation set, pooled mutants subject to three cycles of growth to post-dia, 2-fold or greater decreased survival after the treatment PMID:20963216
- MRPL17: null, homozygous diploid, systematic mutation set, pooled mutants subject to three cycles of growth to post-dia, 2-fold or greater decreased survival after the treatment PMID:20963216
- NUP120: null, homozygous diploid, systematic mutation set, mutant displays greatly reduced growth in rich medium after exposure to air-drying stress for one da PMID:18224659
- APM3: null, homozygous diploid, systematic mutation set, pooled mutants subject to three cycles of growth to post-dia, 2-fold or greater decreased survival after the treatment PMID:20963216
- NPR2: null, homozygous diploid, systematic mutation set, pooled mutants subject to three cycles of growth to post-dia, 2-fold or greater decreased survival after the treatment PMID:20963216
- SDH5: null, homozygous diploid, systematic mutation set, pooled mutants subject to three cycles of growth to post-dia, 2-fold or greater decreased survival after the treatment PMID:20963216
- YPT6: null, homozygous diploid, systematic mutation set, pooled mutants subject to three cycles of growth to post-dia, 2-fold or greater decreased survival after the treatment PMID:20963216
- SWI3: null, homozygous diploid, systematic mutation set, mutant displays greatly reduced growth in rich medium after exposure to air-drying stress for one da PMID:18224659
- GIT1: null, homozygous diploid, systematic mutation set, pooled mutants subject to three cycles of growth to post-dia, 2-fold or greater decreased survival after the treatment PMID:20963216
- TMA46: null, homozygous diploid, systematic mutation set, pooled mutants subject to three cycles of growth to post-dia, 2-fold or greater decreased survival after the treatment PMID:20963216
- SWC5: null, homozygous diploid, systematic mutation set, pooled mutants subject to three cycles of growth to post-dia, 2-fold or greater decreased survival after the treatment PMID:20963216
- YOL050C: null, homozygous diploid, systematic mutation set, pooled mutants subject to three cycles of growth to post-dia, 2-fold or greater decreased survival after the treatment PMID:20963216
- DUN1: null, homozygous diploid, systematic mutation set, pooled mutants subject to three cycles of growth to post-dia, 2-fold or greater decreased survival after the treatment PMID:20963216
- LIA1: null, homozygous diploid, systematic mutation set, pooled mutants subject to three cycles of growth to post-dia, 2-fold or greater decreased survival after the treatment PMID:20963216
- ATG11 (autophagy protein ATG11): null, homozygous diploid, systematic mutation set, pooled mutants subject to three cycles of growth to post-dia, 2-fold or greater decreased survival after the treatment PMID:20963216
- MPD2: null, homozygous diploid, systematic mutation set, pooled mutants subject to three cycles of growth to post-dia, 2-fold or greater decreased survival after the treatment PMID:20963216
- COQ5: null, homozygous diploid, systematic mutation set, pooled mutants subject to three cycles of growth to post-dia, 2-fold or greater decreased survival after the treatment PMID:20963216
- ATP2: null, homozygous diploid, systematic mutation set, pooled mutants subject to three cycles of growth to post-dia, 2-fold or greater decreased survival after the treatment PMID:20963216
- UBI4: null, classical genetics, mutants grown to post-diauxic phase and then subject to desi, moderately affected with 35-60% survival after desiccation PMID:20963216; null, homozygous diploid, systematic mutation set, pooled mutants subject to three cycles of growth to post-dia, 2-fold or greater decreased survival after the treatment PMID:20963216
- NPL3: null, homozygous diploid, systematic mutation set, mutant displays greatly reduced growth in rich medium after exposure to air-drying stress for one da PMID:18224659; null, systematic mutation set, less than 10% viability after dehydration stress PMID:22181064
- ATP5: null, homozygous diploid, systematic mutation set, pooled mutants subject to three cycles of growth to post-dia, 2-fold or greater decreased survival after the treatment PMID:20963216
- SWP82: null, homozygous diploid, systematic mutation set, pooled mutants subject to three cycles of growth to post-dia, 2-fold or greater decreased survival after the treatment PMID:20963216
- FZO1: null, homozygous diploid, systematic mutation set, mutant displays greatly reduced growth in rich medium after exposure to air-drying stress for one da PMID:18224659; null, homozygous diploid, systematic mutation set, pooled mutants subject to three cycles of growth to post-dia, 2-fold or greater decreased survival after the treatment PMID:20963216; null, classical genetics, stationary | dehydration-rehydration, viability reduced by ~10-fold after stationary phase cells are desiccated, reducing water content <1 PMID:33925688; 1 more
- DIE2: null, homozygous diploid, systematic mutation set, pooled mutants subject to three cycles of growth to post-dia, 2-fold or greater decreased survival after the treatment PMID:20963216
- SAE3 (Sae3p): null, systematic mutation set, less than 10% viability after dehydration stress PMID:22181064
- SDS24: null, homozygous diploid, systematic mutation set, pooled mutants subject to three cycles of growth to post-dia, 2-fold or greater decreased survival after the treatment PMID:20963216
- YOR333C: null, homozygous diploid, systematic mutation set, pooled mutants subject to three cycles of growth to post-dia, 2-fold or greater decreased survival after the treatment PMID:20963216; null, systematic mutation set, less than 10% viability after dehydration stress PMID:22181064
- DPB4: null, homozygous diploid, systematic mutation set, pooled mutants subject to three cycles of growth to post-dia, 2-fold or greater decreased survival after the treatment PMID:20963216
- YDL023C: null, homozygous diploid, systematic mutation set, pooled mutants subject to three cycles of growth to post-dia, 2-fold or greater decreased survival after the treatment PMID:20963216
- VPS24 (ESCRT-III subunit protein VPS24): null, homozygous diploid, systematic mutation set, pooled mutants subject to three cycles of growth to post-dia, 2-fold or greater decreased survival after the treatment PMID:20963216
- ADE1: null, homozygous diploid, systematic mutation set, pooled mutants subject to three cycles of growth to post-dia, 2-fold or greater decreased survival after the treatment PMID:20963216
- KSS1 (mitogen-activated serine/threonine-protein kinase KSS1): null, classical genetics, mutants grown to post-diauxic phase and then subject to desi, moderately affected with 35-60% survival after desiccation PMID:20963216
- TPM1: null, homozygous diploid, systematic mutation set, pooled mutants subject to three cycles of growth to post-dia, 2-fold or greater decreased survival after the treatment PMID:20963216
- NOP12: null, homozygous diploid, systematic mutation set, pooled mutants subject to three cycles of growth to post-dia, 2-fold or greater decreased survival after the treatment PMID:20963216

Phenotype: desiccation resistance: decreased
The level of resistance to air-drying or desiccation stress.
Child terms with annotated genes: desiccation resistance: decreased (sirolimus) (1); desiccation resistance: decreased (potassium chloride) (1)
